Curated Gene Ontology annotations of one organism
Evidence codes: ISS sequence or structural similarity

GTPase activity (molecular function, GO:0003924)
- L (RNA-directed RNA polymerase L): enables, ISS

Organism: Lettuce big-vein associated virus isolate Kagawa
